dilated lateral ventricle
Rattus norvegicus, Rat Genome Database, Mammalian Phenotype annotations

the luminal space of one or both lateral ventricles is increased in volume or area, usually with an increase in contained fluid

Identifier: MP:0000825
Synonyms: dilated lateral ventricles; dilated telencephalic ventricle; dilated telencephalic ventricles; dilated ventricle of cerebral hemisphere; dilated ventriculus lateralis; lateral ventricle dilation
Parent terms: is a abnormal lateral ventricle morphology; is a dilated brain ventricle

Genes whose perturbation gives this phenotype (2):
- Ccdc39 (coiled-coil domain 39 molecular ruler complex subunit): PMID:31771992
- Tmem67 (transmembrane protein 67): PMID:30705305
